Regulon: NAC069 binding targets
Species: Arabidopsis thaliana
Database: Plant Cistrome DAP-seq (O'Malley et al. 2016)
Family: NAC
Product: NAC domain containing protein 69
GEO sample: GSM1925594
Assay: DAP-seq on native, methylated leaf genomic DNA
Peaks: 5202
Target rule: peak summit from 1,000 bp upstream to 200 bp downstream of the gene start

Genes with a peak near their start (1417):
AT1G62820, AT1G49900, NOV, hemb2, DOT2, AT2G44390, LBD26, AT2G21510, AT2G05810, AT1G11860, AT5G44760, EIF4B2, ATL63, LBD25, WDL1, AT4G30040, AT5G61050, SOX, AT1G49690, AT1G12320, AT2G44360, AT1G60380, AT4G33660, AT4G16930, HEMD,
AT4G09647, AT4G32950, AT2G03420, EIF3G2, AT5G10946, AT3G19790, AT2G04440, AT1G74545, AT4G02425, AT3G09975, TIL, AT2G16450, BLH11, AT1G08790, AT4G39700, AT3G21338, AT3G24030, XIJ, AT5G26300, HBT, AT1G23910, AT5G39200, AT5G03310, CYP86C2, AT5G59050,
AT3G02480, AT3G19508, AT2G33200, AT4G23580, CRK6, AT5G62970, AT2G11620, AT2G17695, AT4G06599, NHL25, LCR2, CYP96A14P, ATGP4, AT2G34355, AT1G33170, CRK13, CTC1, AT1G66820, AT2G44320, AT1G32140, EDA16, AT5G33898, AT4G30100, AT5G55980, AT5G59055,
AT2G13273, SAUR27, SEC10, AT1G06148, HKT1, AT1G69860, AT3G63380, AT1G80380, PIF7, RER1, ALMT6, AGL67, LFY, AT1G08910, AT5G25430, AT4G29905, AT5G35375, AT3G53470, DRT102, bZIP7, AT1G53110, AT1G49140, NDB4, RTM2, PMS1,
AT5G15802, AT2G24380, AT1G79620, AT4G05370, AT3G58330, IQD7, AT3G45490, AT3G45850, LHT1, UBQ9, AT5G27395, VPS34, TDX, AT1G13480, AT2G41980, AT1G07120, AT3G18570, CT-BMY, AT2G26440, AT2G34670, AT3G47180, AT4G24231, CIP4, AT5G44940, ATTPPA,
AT3G16330, AT5G10120, ST4B, AT4G19820, AT3G52605, AT5G43455, AT5G54300, AT3G14710, BSK1, AT5G04160, AT2G43210, AT3G04150, DUT1, AT1G03960, AT2G26800, AT5G01870, AT4G30872, AT1G62170, AT1G33950, AT3G17530, RLP54, GATA10, OPT5, AT3G18640, AT2G19582,
LCBK1, AT2G20320, AT1G75170, AT5G04970, AT1G11684, AT2G47010, AT1G28610, AT5G37540, AT4G29103, SSE1, TAPX, EMB2820, AT4G24430, AT5G57345, HIR1, HDR, AT4G04925, AT3G15860, AT4G01230, WOX11, AT1G08040, AT2G21640, AT1G55240, AT4G24290, AT5G53720,
AT3G13760, AT1G69572, AT4G21010, GATA2, AT5G43960, AT5G42850, KNAT4, AT5G42203, AT1G62630, CYTC-1, AT2G20515, AT3G59110, AT1G05330, AT1G65130, AT3G22720, CAF2, AT1G52140, AT4G16765, IMPA-5, scpl29, AT5G34581, AT4G36610, AT5G13225, AT3G16510, AT1G26797,
ANNAT8, AT5G11730, AT5G14610, XIE, AT3G44765, ATXR6, AT5G08340, AT2G16535, AT5G55150, AT4G10510, AT5G25320, SUMO1, ORP4A, AT1G34220, IMPA-7, AT5G37050, IDD12, AT5G53710, AT2G25370, AT1G21528, SRO2, AT4G05265, AT3G20280, AT1G52855, AT1G29880,
AT5G02590, CYP86C1, AT1G13340, AT4G32120, RNR1, AT4G11655, MAP65-2, AT3G45851, DPB2, AT2G18340, AT3G24535, RLP57, DEG3, TFIIB, AT2G36295, ATMPK13, AT4G39200, AT1G72790, AT4G21903, CRF7, AT1G66780, AT2G44580, AT1G24030, AT4G10420, IRX15-L,
AT5G22870, AT3G57570, HA8, AT1G24040, AT5G42092, AT4G00232, HOS3-1, LHCB3, GSTU22, AT3G12850, SK21, AT1G69470, AT1G73320, HDA08, AT3G48220, ATS1, APRR8, Iqd4, UNE1, AT5G67220, DREB2B, AT1G62490, AT1G62500, AT4G16030, AT1G27620,
AT3G60070, AT3G22080, AT5G52750, RBL4, PP2-B1, AT3G58800, AT3G11060, AT1G14430, AT3G10750, AT3G50290, WRKY50, AT5G66520, PARG2, AT5G43520, AT1G07500, TCP20, AT3G46080, APL, AT1G68680, AT3G28020, AT2G23400, AT1G73885, AT4G14730, ARAD2, GRF8,
YSL2, EXPA11, MIR778, AT1G08180, AT5G25340, CAD6, AT4G33666, AT2G36470, AT2G27730, AT4G32960, PRP39, AT5G12100, PTR5, AT2G45020, KNAT5, AT1G09740, AT1G09900, AATP1, AT3G45390, MYB73, PSD1, AT5G03668, CRK5, SEN2, TPX1,
AT3G20160, AT4G24170, AT5G55450, YLMG1-2, MGD1, AT2G17740, AT4G16745, RR20, AT2G05518, AT3G08530, AT5G53592, AT1G79030, AT1G64820, AT5G38386, AT2G29790, AT2G21110, AT2G46670, AT5G41860, AT1G43020, GAPA, iPGAM1, AT4G35120, AT5G60250, AT3G57800, TRP1,
AT4G03590, DBR1, AT2G34330, AT5G15870, AT2G08986, AT1G53550, AT1G71070, AT1G20750, AT5G46490, AT4G14260, PPI1, AT5G66310, AT5G54930, AT3G46800, CYP86A1, AT3G28330, AT2G02970, AT1G51035, AT5G57060, AT2G44400, E13L3, AT1G17080, SNRK2-8, AT4G00234, AT4G08730,
AT5G54540, NdhN, AT5G47070, AT5G27850, AT3G44620, AT1G58070, AT4G26460, AT5G02760, TES, AT4G17180, AT3G49220, AT5G26630, AT1G02550, AT2G02900, ADF6, DMS11, HB2, AT2G25430, AT3G30805, SBH2, SNX2b, AT2G35420, AT4G11440, DES-1-LIKE, NAC050,
AT4G23915, AT5G54410, AT3G05350, AT3G61390, AT3G05725, AT2G35605, AT5G31412, GSTF12, AT1G64600, AT1G60570, AT1G26799, AT2G33650, AT4G18090, EMB3006, AT2G29930, AT3G05327, LCR84, AT1G60505, AT2G20500, AT2G37700, AT3G17620, AT5G01790, AT3G25545, AT1G62935, CP29,
AT1G49150, AT4G05270, AT5G38390, CYP71A21, SAG101, AT4G21215, AT3G58430, MIR847, AT5G02460, AT5G27760, AT5G18920, EDA24, AT3G11070, AT2G34990, AT3G15120, AT2G46230, AT5G48205, AT5G46530, AT2G21360, XTR6, NAGK, SCAR4, AT5G63690, SDH1-2, AT4G32080,
AT1G51380, AT4G16790, CBL, AT1G74790, AT1G05310, AT3G59170, AT2G11778, CRF8, AT2G33705, AT4G04404, AT1G51030, WRKY23, AT3G29340, AT1G06440, AT1G28930, AT5G08250, AT1G60560, AT4G15240, AT3G23420, PLA2-GAMMA, AGL87, AT3G01980, AT4G15955, EIN4, GPAT6,
AT1G66480, ABCE3, AT3G24710, PIP5K5, EC1.2, HKL1, AT2G15420, ALAAT2, ACLA-2, AT5G44770, AT3G60328, JAZ11, AT1G44130, PMH2, AT5G03930, AT4G21920, AT3G19330, PIMT2, AT5G25102, AT5G54130, AT5G12880, RLP20, DREB19, AT1G26930, AT5G03460,
CDEF1, SNL4, VSR7, AT4G30910, AT5G13610, AT5G04700, AT1G51402, TBL18, AT5G60060, AT3G05602, AT5G53030, LUG, AT2G39855, BAP2, ABCB26, ZFP11, LCR46, AT3G54680, KINESIN-13A, AT2G42180, ABO6, RUS5, FRO4, GSL12, AT4G08640,
AT3G53980, LrgB, AT2G40802, AT5G46130, AT5G67540, MED6, AT4G16920, SPL3, BAM5, AT4G26830, AT3G58420, AT3G02590, AT3G46890, AT5G60070, MAP1D, AT2G17442, AT3G15350, AT3G54000, AGD11, BCS1, AT5G57760, AT5G32470, MDAR1, CPK34, AT1G50732,
AT1G12960, AT1G78840, AT2G30180, AT5G48710, AT1G17620, AT1G29770, AT1G28000, PERK12, AT2G03810, AT1G29100, EMB3011, AT3G29310, AT5G26114, AT5G42460, AT2G43960, GSTU18, LRE, AT5G15880, AT1G58122, AT5G05420, SHB1, AT1G10720, SYP112, AT3G02468, AT1G67856,
LysoPL2, KT1, AT1G69460, AT5G41774, AT2G17500, AT4G34380, CDI, RLP30, PGSIP3, TT16, FLA6, WRR4, CPISCA, MIR391, ACOS5, AT1G23520, AT2G20720, YSL1, ATIM, HDA18, AT5G36190, AT5G04267, AT1G74140, ENODL21, MAK10,
AT4G12870, CAND1, AT5G61835, CYP71A22, AT2G18193, AT4G12600, AT1G19040, AT3G61389, AT3G58270, AT5G65900, AT1G52565, AT3G18840, SCPL11, AT1G57860, AT4G33670, AT2G32500, ASP2, AT2G05350, AT1G69900, AT1G49830, AT1G33420, AT1G12020, AT5G20060, AT5G48690, AT1G73820,
COBL1, SRPK4, AT2G16220, ECP63, ABCG38, CLE13, MYB36, CDPK6, AT2G34610, IAA29, AT1G13310, bZIP68, CHX18, UBP14, CPK20, CPL2, AT1G05670, AT3G62850, AT1G31258, PAL1, PRD3, AT3G45220, PUP12, CKS, AT5G24080,
AT1G69890, PKS2, AT5G52270, AT5G03900, CAP1, AT2G06645, GATL10, CRK28, AT4G14270, KIN11, AT1G10717, DAZ2, AT1G52470, GSL03, AT5G24840, VOZ2, AT1G64330, PANC, AT2G30505, VPS2.3, AT4G26480, NPGR2, AT1G27610, NDR1, AT5G05710,
AT3G43623, CAM5, AT2G03200, Fes1C, KCS18, AT3G05835, ARO4, PTEN1, AT4G30470, AT1G34750, AT4G22380, JAC1, EMB1135, AT1G53200, AT2G34530, AT1G59690, MAP2B, AT5G54148, BZIP9, AT1G64107, SLK2, MEE29, CDL1, GAMMA CAL2, AT3G44400,
AT1G63100, SLAH1, SAUR28, CEN2, PUM9, AT3G52170, AT2G01780, MIR158a, AT5G55270, AT5G55220, AT2G13950, PDF1A, PIS1, AT5G18850, AT4G28000, AT4G02230, RABB1C, RR17, AT3G58880, AT4G21020, AT5G54010, AT5G62210, AT4G02200, HO4, SPS3F,
ABCB25, AT5G44950, AT1G30660, AT1G63360, RABG3E, AT4G12280, AT1G20990, BUB3.2, AT2G43500, AT4G00030, AT3G09160, AT4G00700, AT3G57960, BEN1, AT1G56400, AT5G55210, AT3G05130, AT1G29210, AT5G53590, AT4G28450, ZAT7, TET13, AT5G28190, CYP710A3, TOM22-I,
AT3G47040, MYB83, NF-YB8, AT3G10200, AT1G16560, SK7, HIPP21, AT4G39672, AT5G50230, AT2G01023, CRK36, AT4G29970, SYP42, AT4G22265, AT1G77932, AT1G80320, ZAR1, AT2G24040, AT3G10195, AT4G10507, MIR864, AT5G04170, AT5G43460, AT1G21470, AT3G11415,
WNK3, AT5G26150, ENDO3, PAH2, BZIP28, AT3G22160, RAB6A, AT2G19630, MYB63, BGL2, IRX14-L, AT4G30150, GNA1, AT2G19210, RL5, AT1G57565, AT4G38710, AT5G55650, AT3G61678, AT1G17500, AT1G05150, AT3G10986, AT2G03630, RA-5, AT1G71140,
AT5G01150, CYP71A26, AT1G30016, AT1G72890, RUS2, CYP83A1, AT5G18910, ABCG37, AT4G05240, AFO, AT4G08740, AT3G45965, AT1G20220, EXPA16, QWRF9, AT5G10695, mtLPD2, MYB46, AT2G01010, PMT2, AT1G21520, NAC042, AT1G10340, ACR6, AT1G33930,
AT5G38610, AT1G72240, GLUR2, AT5G51920, AT5G26180, AT5G17190, SIM, PRA1.F1, AT1G43810, AT4G07950, PIRL3, bZIP75, XK-2, AT3G10113, AT3G53040, AT5G08560, SLD5, AGO2, PUM16, AT4G10430, AT1G74410, AT5G24040, AT5G41840, AT3G02650, AT5G37920,
AT1G20760, AT2G34290, NIP6;1, AT1G26970, AT2G41170, MEE21, OBP3, PIPK10, AT4G19240, AT1G16350, AT5G41780, EPR1, AT5G53588, AT5G06590, AT3G48390, TIM23-3, AT5G51180, AT1G65140, GPX3, AT4G11770, PP2-B12, AT5G56890, TET14, GER1, AT2G34020,
AT5G65440, AT3G21410, ZW9, AT5G14980, AT2G45920, AT5G52880, SPL5, HSP60-3A, AT5G04980, AT4G23360, AT3G41762, AT2G23830, AT1G63570, AT1G64625, AT5G44973, AT5G53410, AT1G76050, AT1G74620, AT5G22660, AT1G23680, AT1G23450, AT4G35030, AT4G01270, AT2G18196, AT5G37210,
SNC1, AT3G44130, AT3G23350, AT3G61010, AT4G38140, GH9B15, AT1G48400, CYP89A6, AT2G44330, AT1G02540, DRP4C, AT4G09120, AT1G09410, AT5G01660, AT4G38870, AT3G58390, AT5G42150, SRF4, MNS2, QUA1, AT1G06450, AT1G48820, AT4G13100, TPK4, AT5G16860,
AT1G15385, MIR416, CID4, AT4G21192, AT2G23360, ABCB28, MS2, AT3G54550, AT2G18670, GSL11, AT5G17560, AT3G51265, AT1G49870, AT3G41768, CCB1, AT4G26770, AT3G43970, AT3G49051, CAT2, ATG18B, AT4G18450, VAMP728, PAS1, NBR1, AT1G18265,
CYP705A22, AT2G32550, AT3G01322, AT1G80150, ESP, AT5G25100, AT1G15350, CEP2, AT5G18320, TIM, AT4G20200, CM2, AT5G56880, RHD1, MSH3, AT4G23510, MGL, AT1G27480, AT1G15790, AT3G28610, AT4G01090, AT1G69485, ACYB-2, AT1G72130, AT3G20200,
AT2G25330, AT5G59230, AT5G52130, AT1G61150, AT4G14370, AT3G60560, ANNAT7, EP1, ARO1, PKT4, ROP1, AT3G10590, AT4G29620, LSMT-L, AT1G30170, PDF2.1, AT5G48210, AT1G29200, AT4G17020, AT5G17760, AT2G21760, AT3G60450, AT4G34555, AT5G52940, CYCP4;1,
CPK29, MYB53, CRR4, AT5G05910, AT3G58890, AT3G49820, AT1G09665, AT1G58120, AT5G40180, AT5G17350, AT2G41473, AT1G58110, AT4G13680, GalAK, MPK20, AT5G46105, AT5G57300, AT1G56140, AT3G27865, AT1G43010, TAF11b, AT4G30310, AT2G42860, AT3G20850, MYR2,
AT3G24840, TLP5, AT1G27050, AT1G58037, AT3G02100, AT3G62320, AT5G42720, AT4G18540, PHB5, AT4G34360, AT1G25422, AT5G09876, AT3G28460, AT3G17845, EMB2773, AT5G53260, TERT, RAP2.11, GRP3S, WIH3, AT2G11005, GA3, AT3G27930, AT3G49400, AT5G56368,
AT1G61770, AT3G45800, AT4G26820, AT4G02880, PP2C5, AT5G23170, CRK16, AT1G58060, AT5G11820, AT5G37200, AT2G37320, AT3G13680, CYP98A9, AT5G42053, AT3G62730, PHOT1, NRT1:2, AT4G15970, GMI1, AT1G76200, AT3G55920, AT3G42060, AT3G61680, AT2G02890, ATL4H,
AT2G15740, AT3G45330, FC2, AT3G45040, AT3G03870, MC5, AT1G55040, AT2G33796, PKP-BETA1, AT5G35660, AT1G48430, AT1G77890, UNE17, AT5G61240, AT1G53030, PDK1, LAC13, AT1G49650, AT5G38396, AT5G26840, AT3G11630, CPK5, GSTU16, AT1G78820, AT5G56770,
AT3G59052, BRXL1, AT5G17040, AT4G00780, UGT73D1, SIP1, AT2G42190, CAM4, PAO3, ET2, RWA4, AT1G04810, OBP2, AT2G24390, AT1G54610, EXPA10, AT4G25580, AT4G36430, AT5G38250, AT4G30097, RUXF, CPL5, AT4G28460, AT3G21340, AT4G31170,
AT5G13880, TOC159, AAP1, WRKY40, SDG35, AT1G02750, SMAP2, TOP1BETA, AT5G17970, AT4G29640, AT2G36290, AT5G02070, AT5G50350, KOB1, AT5G40980, AT5G25470, AT4G12590, TET5, AT5G13200, PHS1, RABA1d, AT1G57550, AT5G16010, GPAT8, AT1G28700,
MYB49, AT3G19320, AT2G37310, AT5G23510, AT5G53742, AT3G21755, AT1G05270, AT2G05420, NAC036, TRM30, AT3G46870, AL7, AT1G26450, AT1G53100, MIR2111a, WRKY46, AT5G06060, AT1G33600, MIR858a, AT2G20360, AT1G55205, AT5G16300, EBS3, MIR413, PLL5,
KCS10, CYP96A12, AT5G53780, MES13, AT4G36660, AT5G10690, CRD1, AT4G16710, AT1G49110, AT5G58495, AT4G34215, AT4G20095, AT5G45320, PEX11D, AT3G22030, AT3G24542, AT1G08005, ZAT6, UCP2, AIP3, TSK, AT1G74820, CRT3, AT5G44550, AT5G26100,
AT2G39320, KUP11, HCF173, PUM23, PTAC16, AT3G02280, ABCC15, PPR336, AT2G38790, AT2G27505, RKD4, AT3G13830, AT5MAT, AT1G05980, AT4G08073, SCPL51, AT4G22720, AT3G21460, RHS12, CAX4, AT3G20155, AT1G48440, AT4G21216, AT2G43720, CYP705A9,
CPK1, AT4G12990, PAG1, AT3G60075, hemf2, AT1G04340, GAUT4, AT2G20921, AT1G19470, AT1G72620, AT2G17630, BG3, SEC15A, AT4G12050, AT5G03110, AT1G04910, AT1G33290, AT1G23460, AT1G61880, CAX2, AT1G09400, IPT2, AT3G60080, AT3G43910, AT3G57970,
ARR7, AT1G73470, BIGYIN, AT4G17098, AT1G52420, AT1G68568, AT5G59845, AT5G23920, AT2G34820, AT4G16050, AT3G17626, MIR167c, SPL4, DAN1, AT3G03510, AT5G60400, AT3G49150, AT1G52315, G3Pp2, AT5G02160, FUT11, AT1G23270, AT1G15610, AT2G18190, AT1G74610,
AT5G55460, AT1G77940, AT2G42470, AT3G27027, AT3G60110, AT1G76405, OEP16-3, AT5G55060, AT3G15534, AT4G12940, AT5G49350, AT4G14226, AT5G52420, GPAT4, HAC12, AT3G50674, AT2G42450, AT2G28720, AT5G57310, U6-29, AT5G14150, AT3G13020, AT3G52620, AT1G55450, AT3G22057,
PP2-B5, PSBO1, AT1G52320, AT2G01755, AT2G45406, SNRK2.3, AT1G23530, AT4G36680, AT1G55460, AT5G45790, AT1G43145, XPO1A, PDLP7, AT3G43180, AT4G26180, UMAMIT36, AT1G51040, ZCF37, AT5G27730, AT4G34760, ASHR2, AT1G30680, AT1G04800, AT1G64572, AT1G50890,
AT5G54420, AT4G00350, TOC75-I, AT4G09970, PNP-A, AT5G15810, SUB1, AT2G19750, AT1G18060, DGAT3, CYS2, AT5G11400, AT4G32640, AT1G66810, SAMC1, AT4G18080, KCR2, GILP, AT3G58150, AT3G62080, sks14, AT1G77480, AT2G25300, LGT8, AT5G15805,
AT1G63855, AT4G15040, TRFL4, EIF4B1, AT5G55055, UNE5, ATHSRP54A, AT4G18820, AT5G10110, WOX13, AT2G20805, AT5G35370, AT1G31370, AT1G75260, AT1G70500, FBS3, AT1G34050, AT5G40690, AT4G36980, AT5G22850, BAS, SAMDC, AT2G26520, AT1G58245, PUB54,
SCE1, AT1G14688, AT2G27740, ftsh10, LGT5, AT4G29070, AT3G10930, AT3G05500, PMSR2, AT1G52220, CLE11, BHLH100, AT3G01410, PGM3, AT4G13550, EDA1, HEMG2, AT1G04990, AT1G23350, AT1G49832, AGD9, AT1G02740, AT5G53990, AT4G34930, BAG2,
AT3G16600, AT1G33820, AT2G16300, AFP2, AT3G45440, AT2G43480, AT1G20800, CB5-B, AGC1.5, AT4G10370, FLA9, FAB1B, AT5G08565, PTR4, UVH1, AT1G37020, ATZW10
